# dTDP biosynthetic process

Organism: Bos taurus
Source: Gene Ontology annotations
Aspect: biological process
Evidence codes: IBA biological aspect of ancestor; IEA electronic annotation

The chemical reactions and pathways resulting in the formation of dTDP, deoxyribosylthymine diphosphate (2'-deoxyribosylthymine5'-diphosphate).

Genes annotated directly (2):
- DTYMK (deoxythymidylate kinase): involved in, IEA; IBA
- CMPK2 (cytidine/uridine monophosphate kinase 2): involved in, IBA

Identifier: GO:0006233
Synonyms: dTDP anabolism; dTDP biosynthesis; dTDP formation; dTDP synthesis
Parent terms: is a pyrimidine deoxyribonucleoside diphosphate biosynthetic process; is a pyrimidine deoxyribonucleotide biosynthetic process; is a dTDP metabolic process
